Organism: Arabidopsis thaliana
Source: Gene Ontology annotations
Aspect: biological process
Evidence codes: IMP mutant phenotype

Genes annotated directly (4):
- ELP2 (elongator protein 2): involved in, IMP PMID:19500300
- ELP6 (elongator protein 6): involved in, IMP PMID:19500300
- ABO1 (IKI3 family protein): involved in, IMP PMID:19500300
- ELO1 (Paxneb protein-like protein): involved in, IMP PMID:19500300

GO term: negative regulation of anthocyanin metabolic process
Any process that stops, prevents, or reduces the frequency, rate or extent of chemical reactions and pathways involving anthocyanins.
Identifier: GO:0031538
Synonyms: down regulation of anthocyanin metabolic process; down-regulation of anthocyanin metabolic process; downregulation of anthocyanin metabolic process; negative regulation of anthocyanin metabolism
Parent terms: is a negative regulation of metabolic process; is a regulation of anthocyanin metabolic process
Regulates: negatively regulates anthocyanin-containing compound metabolic process
